Organism: Homo sapiens
Source: Enrichr library Rare Diseases AutoRIF ARCHS4 Predictions
Set type: genes associated with a disease
Resource: https://amp.pharm.mssm.edu/geneshot/

Genes (200):
ABCA13, ABCC6, ACOT11, ADAM32, ADAMTSL3, ADGB, AFG2A, AGBL2, AGO3, AKAP9, ALMS1, ANKRD36, ANKRD36BP2, AP000769.1, ARHGEF12, ARID1B, ARL17A, ASB3, ASPA, ASTN2, ATP9B, B4GALNT2, BDP1, BIRC6, BLOC1S6,
BLTP1, C2orf81, CC2D2A, CCDC122, CCDC125, CCDC146, CCDC30, CCDC40, CDHR3, CEP350, CFAP221, CFAP43, CFAP44, CFAP54, CFAP69, CFAP70, CFLAR, CLN5, CPLANE1, CSPG4P12, CYB5R5, DDHD1, DDX17, DGKH, DNAAF1,
DNAH1, DNAH10, DNAH11, DNAH12, DNAH2, DNAH3, DNAH5, DNAH6, DNAH7, DNAH9, DNAJC10, DPY19L2P2, DRC3, DST, DTHD1, EFCAB12, EFCAB6, EFHC1, EPPIN, ERBIN, ERVW-1, FAM216B, FAM228B, FAM241A, FBXO15,
FHAD1, FMO5, FOXK1, FRK, FRYL, FSIP2, FTO, GCC2, GK5, GOLGA2P5, GOLGB1, HECTD1, HELB, HELZ, HERC1, HOOK3, HTN1, HYDIN, INTU, KANSL1L, KIAA1328, KIAA2012, KMT2A, KMT2C, LRBA,
MACF1, MBD5, MCF2L2, MDM4, MED13, MGA, MIPOL1, MKLN1, MORC4, MPV17L, MTR, MYCBP2, MYORG, N4BP2L2, NEDD4, NEK10, NF1, NFAT5, NIPBL, NKTR, NOPCHAP1, NR2C2, NWD1, ODF2L, OLA1P3,
PCM1, PCNX1, PHC3, PLEKHA5, RALGAPA1, RASEF, REV3L, RICTOR, RP11-124L9.2, RP11-307A17.2, RP11-455G16.1, RPAP2, RPS6KA5, SAXO2, SBF2, SCAF11, SFT2D2, SHPRH, SLC35A3, SLFN12L, SMAD2, SMG1, SMG1P1, SNX13, SPATA6L,
SPEF2, SPG11, SRD5A1, STARD9, STK33, SULT1B1, SYNE1, SYNE2, SZT2, TAF1, TAOK1, TASOR2, TBC1D8, TCTN1, TEX9, THADA, TIGD1, TMEM182, TMEM212, TMEM231, TMEM45A, TOGARAM2, TOR1AIP2, TPR, TSPAN19,
UBN2, USP24, USP34, UTRN, VPS13A, VPS13B, VPS13C, VPS13D, WDPCP, WTIP, XRCC2, XRN1, ZBTB20, ZBTB37, ZC3H6, ZKSCAN1, ZNF264, ZNF280D, ZNF37A, ZNF37BP, ZNF445, ZNF471, ZNF587, ZNF621, ZNF891

Gene list: Cerebellar ataxia ectodermal dysplasia
